Organism: Homo sapiens
Source: miEAA, NPInter mature

microRNAs (9):
- hsa-miR-153-3p
- hsa-miR-186-3p
- hsa-miR-218-1-3p
- hsa-miR-3148
- hsa-miR-3153
- hsa-miR-448
- hsa-miR-485-3p
- hsa-miR-503-3p
- hsa-miR-590-3p

microRNA set: UBFD1
